Toll-like receptor 1-Toll-like receptor 2 protein complex
Homo sapiens, Gene Ontology annotations

A heterodimeric protein complex containing Toll-like receptor 1 (TLR1) and Toll-like receptor 2 (TLR2).

Identifier: GO:0035354
Synonyms: TLR1-TLR2 protein complex; TLR1:TLR2 complex; TLR2:TLR1 heterodimer; toll-like receptor TLR1:TLR2 heterodimeric complex
Parent terms: is a plasma membrane signaling receptor complex
Aspect: cellular component
Evidence codes: IBA biological aspect of ancestor; IDA direct assay; IPI physical interaction

Genes annotated directly (2):
- TLR1 (toll like receptor 1): part of, IDA PMID:16880211; IDA PMID:17889651; IPI PMID:17889651; IBA
- TLR2 (toll like receptor 2): part of, IDA PMID:16880211; IDA PMID:17889651; IPI PMID:17889651
